microRNA set: NONHSAG006086
Species: Homo sapiens
Database: miEAA, NPInter precursor

microRNAs (1):
- hsa-mir-98
